isoprenaline
Homo sapiens, Harmonizome dataset GeneRIF Biological Term Annotations

A secondary amino compound that is noradrenaline in which one of the hydrogens attached to the nitrogen is replaced by an isopropyl group. A sympathomimetic acting almost exclusively on beta-adrenergic receptors, it is used (mainly as the hydrochloride salt) as a bronghodilator and heart stimulant for the management of a variety of cardiac disorders. (Chemical Entities of Biological Interest Ontology, CHEBI_64317)

Set type: biological term
Association: gene-biological term associations from literature-supported statements describing functions of genes
Measurement: association by literature curation

Genes (5):
- ADRB2 (adrenoceptor beta 2)
- BMAL1 (basic helix-loop-helix ARNT like 1)
- PER1 (period circadian regulator 1)
- PER2 (period circadian regulator 2)
- PER3 (period circadian regulator 3)
